Organism: Sus scrofa
Source: Gene Ontology annotations
Aspect: molecular function
Evidence codes: IBA biological aspect of ancestor; IEA electronic annotation

Genes annotated directly (1):
- GFUS: enables, IEA; IBA

GO term: GDP-L-fucose synthase activity
Catalysis of the reaction: GDP-L-fucose + NAD+ = GDP-4-dehydro-6-deoxy-D-mannose + NADH + H+.
Identifier: GO:0050577
Parent terms: is a oxidoreductase activity, acting on the CH-OH group of donors, NAD or NADP as acceptor
